# PDGFRB (platelet derived growth factor receptor beta)

Organism: Homo sapiens
Source: KEA3, PIPs library
Content: binding partners predicted by PIPs

Interacting proteins (431):
IL2RB, RASGRF2, MAL2, S100A11, GRB7, DOK4, TNFSF13B, EPHA2, PECAM1, RAPH1, ETS2, NMT1, SOS1, PTPRS, NHERF2, IGFBP7, RAD51, SNTA1, NFKBIA, DYRK3, LILRB1, CSF1R, CD79B, IL12RB2, PIK3CG,
CDC7, USP10, HLA-A, CRIP2, TBK1, RAF1, IFNGR2, NCK1, FXR2, NRAS, TRPM7, EPOR, SRC, ASGR1, ARHGAP32, SHC4, IL1B, EGF, AXIN1, PTK2B, PDGFA, CNN1, TUBA4A, BRCA2, SOS2,
FYN, HLA-DQB1, MCM3, ACP1, RRAS, DAPK2, GNA11, NACA, TXK, ADAM15, EPS15, GHR, PTPN12, RAC1, LIF, MLH1, H1-10, CCR5, GRIN2B, FRS2, MS4A1, SPTA1, PIK3CB, CCT2, ANXA6,
LMAN1, SRA1, APC, BCR, SF3B1, ATP2A2, STAT3, PRKCG, PTPN2, ASB17, PLCG2, PRKCA, ELMO2, THY1, CD3D, MAG, RPS6KA1, PLAUR, PLD2, LY6G6F, GRAP2, SPRED2, CD22, SOCS1, BTK,
DUSP3, GRB2, CXCR2, HLA-C, EGFR, EIF2AK2, BLNK, KHDRBS1, CD247, PTPN6, ABL1, WASL, GPRASP2, PTK6, STAT5A, CTDP1, CETN1, AGTPBP1, SLA2, GAB1, MET, APBA3, INSL3, STAT6, DOK1,
SCARB2, CFL1, RPS6KB1, TRPV4, PLK4, ROBO1, STIP1, TNFRSF1A, EPHB3, CD44, JAK1, SVIL, MUSK, CD4, USP47, MYO3A, IL4R, HPCAL1, VCPIP1, CD2AP, FABP5, KIT, CTNNB1, SH2B3, ASB12,
ITSN1, STAP1, VCP, RPS6KA5, PSMA3, ANXA2, MINK1, MERTK, OSTF1, NCAM1, CASP8, RASA1, IQGAP2, SOCS7, FANK1, MAPK12, TSHR, ITGB3, GNAI3, FXR1, GRIN2A, PTPRC, CTLA4, TYRO3, CNN3,
PKN2, CRKL, LCP2, KRT6C, ITGAV, KIR3DL1, EPHA8, GRB10, SYN1, SHC1, F13B, SH2D1A, MID2, GNA14, DAB1, CSF2RB, PLCD1, DCC, PPP1R12A, KLK3, STAP2, PAK4, CLTCL1, LYN, ACAP3,
EPHB1, PITPNM1, SH3BP2, ARHGEF1, ITGB4, KDR, STAM2, SIVA1, CLUH, JUP, ATRN, CD79A, DAB2, CBLC, MAP3K9, YWHAZ, BCAR1, MPL, PTPN1, CNKSR2, RASA4, PTPN11, CD1A, EDNRB, PLEKHA4,
TRAF2, EVL, CD36, TNF, PTK2, EHD1, LEPR, PHC2, SASH1, HLA-DOB, CD58, SOCS3, MMP13, SPAST, MST1R, ALOX5, FRK, FGFR3, PPIA, SCML2, FRS3, EPHA4, SHC3, MCF2, SNCA,
SHB, HLA-DMB, IRS4, VAV2, FGFR1, CCR2, STAM, CTPS1, IL3RA, TUBA1B, SYTL4, EPHB2, PRKCE, PDE6G, CDK5, RET, DCP1B, YWHAB, SH2D4A, INSR, MAPK1, PSMD11, CBL, DCTN1, WAS,
CD3E, YWHAQ, SH3KBP1, AKAP12, VAV1, AKT1, LATS2, CAPN12, IGF1R, JAK2, STAT5B, SNX2, TIAM1, SRPK2, ITK, PIK3R2, ZAP70, ERBB4, MAPK3, MOS, RPS6KA3, PRLR, TGFBR2, PRMT5, PDGFRA,
HCK, PTPRE, TNN, NGFR, PIKFYVE, FLT4, LIMS1, CSK, SKAP2, IGFBP3, IRS1, GRK2, TEK, SNAP25, SNX15, FGFR4, TNNC1, CYTH1, PTPRF, CRK, ICAM3, ESPL1, CTTN, ERBB3, YWHAG,
MAP2K2, AXL, GAB2, SLA, TGFBR1, BTLA, CDK1, COPA, CHUK, CNTN2, PRKCZ, EIF4G1, HLA-DMA, FLT1, TUBA3D, HSPA8, RARS1, CBLB, ADRB2, CNTN1, PPP2R5A, CEBPA, CXCL1, CXCL5, LTK,
AGTR1, STAT1, SHC2, RPS6KA2, MYL4, FLT3, GNAI1, VEGFD, PPP2CA, PRKCQ, MAP2K1, SYNRG, LAT, DDR1, WEE1, CD28, EEF1G, GRAP, CSH2, ARHGEF7, TIMP2, ABCF1, HNRNPK, PHB2, ERBB2,
LCK, NEK6, GNA12, MICALL1, IL2RG, ABI1, CTNND2, DUSP16, CAMK2D, IGHA2, CXCR4, SYK, ASB6, GRB14, IFNGR1, BMP7, MAP2K6, MAPK7, CAV1, ANKK1, SMC4, TYK2, VIL1, FADD, NCK2,
EIF5B, FGR, TEC, FABP4, STAT2, PKN3, PPP1R14A, DPF2, SH3BP5, MTHFD1, NEDD9, HTT, TRADD, LCP1, WIPF1, MAP4K1, PKMYT1, DNM1, PLK1, YES1, CD5, NCF2, FER, TOM1L1, FASLG,
SLAMF1, CASP3, IRS2, BMX, RYR2, IKBKB
